# pulmonary function

Organism: Homo sapiens
Source: Harmonizome dataset GAD Gene-Disease Associations
Set type: disease
Association: gene-disease associations curated from genetic association studies
Measurement: genetic association by data aggregation from genome-wide association and other genetic association studies

Genes (17):
- ADAM19 (ADAM metallopeptidase domain 19)
- ADGRG6 (adhesion G protein-coupled receptor G6)
- ADRB2 (adrenoceptor beta 2)
- AGER (advanced glycosylation end-product specific receptor)
- CD14 (CD14 molecule)
- DAAM2 (dishevelled associated activator of morphogenesis 2)
- FAM13A (family with sequence similarity 13 member A)
- GSTCD (glutathione S-transferase C-terminal domain containing)
- HHIP (hedgehog interacting protein)
- HTR4 (5-hydroxytryptamine receptor 4)
- INTS12 (integrator complex subunit 12)
- NPNT (nephronectin)
- PPT2 (palmitoyl-protein thioesterase 2)
- PTCH1 (patched 1)
- THSD4 (thrombospondin type 1 domain containing 4)
- TLR4 (toll like receptor 4)
- TNS1 (tensin 1)
